# PMC9950178-10120 2022 1353 MOESM8 ESM.xlsx-Table S8-Table S8 Specifically Up-Regulated Genes In GLP

Organism: Homo sapiens
Source: Enrichr library Rummagene signatures
Set type: gene sets mined from supplementary tables of open-access papers
Resource: https://rummagene.com/

Labelled up (9):
- COL11A2 (collagen type XI alpha 2 chain)
- GRM8 (glutamate metabotropic receptor 8)
- IGF2BP3 (insulin like growth factor 2 mRNA binding protein 3)
- KCNH4 (potassium voltage-gated channel subfamily H member 4)
- MNMIP1 (manchette microtubule inner protein 1)
- MUC16 (mucin 16, cell surface associated)
- SH2D7 (SH2 domain containing 7)
- SLC22A14 (solute carrier family 22 member 14)
- TREML1 (triggering receptor expressed on myeloid cells like 1)

Study: PMC9950178
